# PD229400

Organism: Homo sapiens
Source: Probes & Drugs

Targets (13):
- PKM (pyruvate kinase M1/2): biochemical pActivity 4.85
- FFP: biochemical pActivity 4.45
- KDM4E (lysine demethylase 4E): biochemical pActivity 4.4
- GAA (alpha glucosidase): biochemical pActivity 4.65
- ALOX12 (arachidonate 12-lipoxygenase, 12S type): biochemical pActivity 4.5
- MAPK1 (mitogen-activated protein kinase 1): biochemical pActivity 4.7
- MAPT (microtubule associated protein tau): biochemical pActivity 4.4
- HPGD (15-hydroxyprostaglandin dehydrogenase): biochemical pActivity 4.55
- HSD17B10 (hydroxysteroid 17-beta dehydrogenase 10): biochemical pActivity 5.5
- ALOX15 (arachidonate 15-lipoxygenase): biochemical pActivity 4.5
- KMT2A (lysine methyltransferase 2A): biochemical pActivity 4.2
- ALDH1A1 (aldehyde dehydrogenase 1 family member A1): biochemical pActivity 4.75
- LEF: biochemical pActivity 4.6
